ABplapaaa
Caenorhabditis elegans, Alliance of Genome Resources curated wild-type expression

embryonic cell

Identifier: WBbt:0006472
Parent terms: is a embryonic cell

Genes expressed here (4):
- egl-18 (Putative transcription factor egl-18): (Nematoda Life Stage, in situ reporter) PMID:11532911
- elt-6 (Transcription factor elt-6): (Nematoda Life Stage, in situ reporter) PMID:11532911
- hlh-2 (Helix-loop-helix protein hlh-2): (Nematoda Life Stage, immunohistochemistry) PMID:9187144
- ten-1 (EGF-like domain-containing protein;Teneurin-1;Tox-GHH domain-containing protein): (Nematoda Life Stage, in situ reporter) PMID:15936327
